microRNA set: negative regulation of vasculature development involved in avascular cornea development in camera-type eye (GO:1901346)
Species: Homo sapiens
Database: miEAA, GO Annotations indirect mature

microRNAs (22):
hsa-miR-1260b, hsa-miR-1260a, hsa-miR-6837-3p, hsa-miR-141-3p, hsa-miR-188-3p, hsa-miR-6836-3p, hsa-miR-1224-3p, hsa-miR-205-5p, hsa-miR-3156-3p, hsa-miR-4768-5p, hsa-miR-200a-3p, hsa-miR-483-3p, hsa-miR-520f-5p, hsa-miR-6794-3p, hsa-miR-4684-5p, hsa-miR-124-3p, hsa-miR-6829-3p, hsa-miR-6778-3p, hsa-miR-6809-3p, hsa-miR-6791-3p, hsa-miR-6747-3p, hsa-miR-6833-3p
